Organism: Homo sapiens
Source: Enrichr library Rummagene transcription factors
Set type: gene sets mined from supplementary tables of open-access papers
Resource: https://rummagene.com/

Genes (18):
- MYH7B (myosin heavy chain 7B)
- MYBPC2 (myosin binding protein C2)
- CTNNB1 (catenin beta 1)
- CAPZA2 (capping actin protein of muscle Z-line subunit alpha 2)
- HSPB2 (heat shock protein family B (small) member 2)
- NRG1 (neuregulin 1)
- MYL10 (myosin light chain 10)
- FGF4 (fibroblast growth factor 4)
- MYO1F (myosin IF)
- AGRN (agrin)
- MYL3 (myosin light chain 3)
- MYH4 (myosin heavy chain 4)
- KCNMA1 (potassium calcium-activated channel subfamily M alpha 1)
- MYO15A (myosin XVA)
- MYL2 (myosin light chain 2)
- WNT4 (Wnt family member 4)
- TGFA (transforming growth factor alpha)
- MYBPC1 (myosin binding protein C1)

Gene list: PMC3420248-1471-2164-13-213-S5.xls-Muscle related-Additional File 5 Common DE Genes Related To Muscle Development In AA And BJY TEAD1
Study: PMC3420248
